Organism: Homo sapiens
Source: Enrichr library lncHUB lncRNA Co-Expression
Set type: genes whose expression correlates most with the named gene across public RNA-seq samples
Resource: https://amp.pharm.mssm.edu/lnchub/

Genes (100):
- ADAMTS6 (ADAM metallopeptidase with thrombospondin type 1 motif 6)
- AGAP4 (ArfGAP with GTPase domain, ankyrin repeat and PH domain 4)
- AGBL2 (AGBL carboxypeptidase 2)
- ANAPC4 (anaphase promoting complex subunit 4)
- ANKS3 (ankyrin repeat and sterile alpha motif domain containing 3)
- AP4M1 (adaptor related protein complex 4 subunit mu 1)
- ASRGL1 (asparaginase and isoaspartyl peptidase 1)
- CATIP (ciliogenesis associated TTC17 interacting protein)
- CBY1 (chibby 1, beta catenin antagonist)
- CCDC157 (coiled-coil domain containing 157)
- CCDC191 (coiled-coil domain containing 191)
- CCDC198 (coiled-coil domain containing 198)
- CCDC24 (coiled-coil domain containing 24)
- CCDC40 (coiled-coil domain 40 molecular ruler complex subunit)
- CCDC57 (coiled-coil domain containing 57)
- CDK10 (cyclin dependent kinase 10)
- CDRT4 (CMT1A duplicated region transcript 4)
- CFAP157 (cilia and flagella associated protein 157)
- CFAP70 (cilia and flagella associated protein 70)
- CFAP96 (cilia and flagella associated protein 96)
- CPT1B (carnitine palmitoyltransferase 1B)
- DACT2 (dishevelled binding antagonist of beta catenin 2)
- DALRD3 (DALR anticodon binding domain containing 3)
- DENND6B (DENN domain containing 6B)
- DLX5 (distal-less homeobox 5)
- DLX6 (distal-less homeobox 6)
- DNAAF1 (dynein axonemal assembly factor 1)
- DNAAF3 (dynein axonemal assembly factor 3)
- DNAI1 (dynein axonemal intermediate chain 1)
- DNAJB13 (DnaJ heat shock protein family (Hsp40) member B13)
- DNAJC10 (DnaJ heat shock protein family (Hsp40) member C10)
- DOC2A (double C2 domain alpha)
- DPCD (deleted in primary ciliary dyskinesia homolog (mouse))
- DRC12 (dynein regulatory complex subunit 12 homolog)
- DRC3 (dynein regulatory complex subunit 3)
- DRC4 (dynein regulatory complex subunit 4)
- DRC7 (dynein regulatory complex subunit 7)
- DRICH1 (aspartate rich 1)
- ELP3 (elongator acetyltransferase complex subunit 3)
- ENKD1 (enkurin domain containing 1)
- ENO4 (enolase 4)
- ERLN (endoregulin)
- EYA2 (EYA transcriptional coactivator and phosphatase 2)
- FANK1 (fibronectin type III and ankyrin repeat domains 1)
- HOXB3 (homeobox B3)
- HOXB5 (homeobox B5)
- HOXB6 (homeobox B6)
- HOXB7 (homeobox B7)
- IFT43 (intraflagellar transport 43)
- KIF12 (kinesin family member 12)
- LIAT1 (ligand of ATE1)
- LIMS3 (LIM zinc finger domain containing 3)
- LIMS4 (LIM zinc finger domain containing 4)
- LRRC46 (leucine rich repeat containing 46)
- LRRC74B (leucine rich repeat containing 74B)
- LUC7L (LUC7 like)
- LYG1 (lysozyme g1)
- MSX1 (msh homeobox 1)
- MTLN (mitoregulin)
- NEIL1 (nei like DNA glycosylase 1)
- NOXA1 (NADPH oxidase activator 1)
- NPHP1 (nephrocystin 1)
- NPIPB11 (nuclear pore complex interacting protein family member B11)
- NUDT17 (nudix hydrolase 17)
- OCIAD2 (OCIA domain containing 2)
- ODAD4 (outer dynein arm docking complex subunit 4)
- PGGHG (protein-glucosylgalactosylhydroxylysine glucosidase)
- PHYHD1 (phytanoyl-CoA dioxygenase domain containing 1)
- PIERCE1 (piercer of microtubule wall 1)
- PILRB (paired immunoglobin like type 2 receptor beta)
- PJVK (pejvakin)
- PLXNB1 (plexin B1)
- RAB36 (RAB36, member RAS oncogene family)
- RANGRF (RAN guanine nucleotide release factor)
- RHEX (regulator of hemoglobinization and erythroid cell expansion)
- RNASET2 (ribonuclease T2)
- RNF183 (ring finger protein 183)
- SLC19A1 (solute carrier family 19 member 1)
- SLC25A35 (solute carrier family 25 member 35)
- SOX17 (SRY-box transcription factor 17)
- STK36 (serine/threonine kinase 36)
- STX18 (syntaxin 18)
- TBC1D3E (TBC1 domain family member 3E)
- TBC1D3G (TBC1 domain family member 3G)
- TBC1D3K (TBC1 domain family member 3K)
- TMEM101 (transmembrane protein 101)
- TMEM139 (transmembrane protein 139)
- TNFSF12-TNFSF13 (TNFSF12-TNFSF13 readthrough)
- TNFSF13 (TNF superfamily member 13)
- TSNAXIP1 (translin associated factor X interacting protein 1)
- TTC21A (tetratricopeptide repeat domain 21A)
- TVP23C-CDRT4 (TVP23C-CDRT4 readthrough)
- UBE2D2 (ubiquitin conjugating enzyme E2 D2)
- UBQLNL (ubiquilin like)
- VWA3A (von Willebrand factor A domain containing 3A)
- WDR90 (WD repeat domain 90)
- WDR91 (WD repeat domain 91)
- WDR93 (WD repeat domain 93)
- YJU2B (YJU2 splicing factor homolog B)
- ZNF83 (zinc finger protein 83)

Set: LINC00566
